# citrulline biosynthetic process (GO:0019240)

Organism: Homo sapiens
Source: miEAA, GO Annotations indirect mature

microRNAs (127):
hsa-miR-744-5p hsa-miR-20b-5p hsa-miR-4796-3p hsa-miR-7976 hsa-miR-224-3p hsa-miR-1303 hsa-miR-6799-3p hsa-miR-1-3p hsa-miR-4758-3p hsa-miR-1286 hsa-miR-4735-3p hsa-miR-20a-5p hsa-miR-548c-3p hsa-miR-4778-5p hsa-miR-1273h-3p hsa-miR-548ah-5p hsa-miR-142-3p hsa-miR-4463 hsa-miR-1285-3p hsa-miR-874-5p hsa-miR-1255a hsa-miR-25-3p hsa-miR-3675-5p hsa-miR-216a-5p hsa-miR-4709-3p
hsa-miR-505-5p hsa-miR-5008-5p hsa-miR-6089 hsa-miR-612 hsa-miR-7154-5p hsa-miR-455-3p hsa-miR-4649-3p hsa-miR-4682 hsa-miR-144-3p hsa-miR-943 hsa-miR-508-5p hsa-miR-18a-5p hsa-miR-6499-3p hsa-miR-3121-3p hsa-miR-3173-5p hsa-miR-4477b hsa-miR-6512-3p hsa-miR-6807-5p hsa-miR-548k hsa-miR-544b hsa-miR-4662b hsa-miR-500a-3p hsa-miR-4694-3p hsa-miR-630 hsa-miR-7856-5p
hsa-miR-6720-5p hsa-miR-526b-3p hsa-miR-4762-5p hsa-miR-548av-5p hsa-miR-1913 hsa-miR-5001-3p hsa-let-7a-2-3p hsa-miR-3200-3p hsa-miR-4799-5p hsa-miR-4282 hsa-miR-200b-5p hsa-miR-93-5p hsa-miR-4255 hsa-miR-17-5p hsa-miR-766-3p hsa-miR-3200-5p hsa-miR-548l hsa-miR-16-1-3p hsa-miR-496 hsa-miR-101-3p hsa-miR-3609 hsa-miR-363-3p hsa-miR-3124-3p hsa-miR-6744-5p hsa-miR-767-5p
hsa-miR-486-3p hsa-miR-367-3p hsa-miR-18b-5p hsa-miR-6738-3p hsa-miR-4727-5p hsa-miR-7703 hsa-miR-6516-5p hsa-miR-8054 hsa-miR-4793-3p hsa-miR-4324 hsa-miR-1255b-5p hsa-miR-26b-5p hsa-miR-6872-3p hsa-miR-196a-3p hsa-miR-106a-5p hsa-miR-4699-5p hsa-miR-106b-5p hsa-miR-4426 hsa-miR-661 hsa-miR-186-5p hsa-miR-302a-5p hsa-miR-34a-5p hsa-miR-873-5p hsa-miR-4722-5p hsa-miR-16-5p
hsa-miR-552-3p hsa-miR-522-3p hsa-miR-1200 hsa-miR-200a-5p hsa-let-7g-3p hsa-miR-32-5p hsa-miR-92a-3p hsa-miR-18a-3p hsa-miR-3187-5p hsa-miR-4494 hsa-miR-92b-3p hsa-miR-124-3p hsa-miR-324-3p hsa-miR-146b-3p hsa-miR-8060 hsa-miR-576-5p hsa-miR-4647 hsa-miR-7162-3p hsa-miR-4771 hsa-miR-331-3p hsa-miR-3678-3p hsa-miR-4263 hsa-miR-5189-5p hsa-miR-6860 hsa-miR-519d-3p
hsa-miR-939-3p hsa-miR-301a-3p
